positive regulation of gonadotropin secretion
Bos taurus, Gene Ontology annotations

Any process that activates or increases the frequency, rate or extent of the regulated release of a gonadotropin.

Identifier: GO:0032278
Synonyms: positive regulation of gonadotrophin secretion; up regulation of gonadotropin secretion; up-regulation of gonadotropin secretion; upregulation of gonadotropin secretion
Parent terms: is a regulation of gonadotropin secretion; is a positive regulation of hormone secretion; is a positive regulation of multicellular organismal process
Regulates: positively regulates gonadotropin secretion
Child terms with annotated genes: positive regulation of follicle-stimulating hormone secretion (1)
Aspect: biological process
Evidence codes: IEA electronic annotation

Genes annotated directly (1):
- GNAQ (G protein subunit alpha q): involved in, IEA

Further genes annotated to more specific terms (1):
- INHBB (inhibin subunit beta B)
